Relations of Homo sapiens ITGA5 in MSigDB transcription factor motif sets, through Pathway Commons

ITGA5 has its expression controlled by CEBPB; CEBPD; GATA1; HNF4A; MAZ; MYB; PAX4; RREB1.